Organism: Homo sapiens
Source: Rat Genome Database disease ontology annotations
Evidence codes: EXP inferred from experiment; IAGP association of genotype and phenotype; IDA direct assay; IEP expression pattern; ISS sequence or structural similarity

Genes annotated directly (2):
- ITGA2B (integrin subunit alpha 2b): EXP from CTD; IAGP from ClinVar; IAGP from OMIM; 13 more
- ITGB3 (integrin subunit beta 3): IAGP from ClinVar PMID:19570064; IAGP PMID:19691478; IAGP from ClinVar PMID:25741868; 3 more

Disease: platelet-type bleeding disorder 16
A blood platelet disease characterized by autosomal dominant inheritance with macrothrombocytopenia, platelet anisocytosis, prolonged bleeding time but only mildly increased bleeding tendency that has material basis in heterozygous mutation in the ITGA2B gene on chromosome 17q21.31 or the ITGB3 gene on chromosome 17q21.32.
Identifier: DOID:0060691
Synonyms: autosomal dominant Glanzmann thrombasthenia; autosomal dominant thrombasthenia of Glanzmann and Naegeli; BDPLT16; Glanzmann thrombasthenia-like with macrothromocytopenia 1
Parent terms: is a autosomal dominant disease; is a blood platelet disease
